# PD090962

Organism: Homo sapiens
Source: Probes & Drugs

Targets (4):
- DRD1 (dopamine receptor D1): biochemical pActivity 5.77
- DRD2 (dopamine receptor D2): cellular pActivity 6.72
- DRD3 (dopamine receptor D3): cellular pActivity 6.82
- DRD4 (dopamine receptor D4): cellular pActivity 5.96
